Pathway: flecainde pharmacodynamics pathway
Species: Rattus norvegicus
Database: Rat Genome Database Pathway Ontology annotations
Description: The pathway of flecainide-target interaction and of the biochemical or physiological responses to drug. The drug is an antiarrhythmic agent that acts by blocking sodium and possibly other channels in cardiomyocytes. Genetic variations can cause differences in the response of the organism to the drug.
Identifier: PW:0002033
Parent terms: is a flecainide drug pathway
Evidence codes: ISO sequence orthology

Genes annotated directly: ISO from SMPDB (59):
Abcc8, Abcc9, Adrb1, Agtr1a, Atp1a1, Atp1a2, Atp1a3, Atp1a4, Atp1b1, Atp1b2, Atp1b3, Atp1b4, Atp2a2, Cacna1c, Cacna1g, Cacna1h, Cacna2d2, Cacnb1, Calm1, Chrm2, Dlg1, Fxyd2, Hcn4, Itpr1, Kcna5,
Kcnd3, Kcne1, Kcne2, Kcnh2, Kcnip2, Kcnj11, Kcnj2, Kcnj3, Kcnj4, Kcnj5, Kcnj8, Kcnk1, Kcnq1, Mylk, Plcb1, Pln, Prkaca, Prkar1a, Ryr2, Scn5a, Slc8a1, Snta1, Sntb1, Sntb2, Tnnc1,
Tnnc2, Tnni1, Tnni2, Tnni3, Tnnt1, Tnnt2, Tnnt3, Tpm1, Tpm2
